Organism: Candida albicans SC5314
Source: Gene Ontology annotations
Aspect: cellular component
Evidence codes: IEA electronic annotation

Genes annotated directly (2):
- MYO2: part of, IEA
- MYO1: part of, IEA

Further genes annotated to more specific terms (4):
- CAALFM_C503370CA (uncharacterized protein)
- CMD1 (calmodulin)
- MLC1 (Mlc1p)
- MYO5

GO term: myosin complex
A protein complex, formed of one or more myosin heavy chains plus associated light chains and other proteins, that functions as a molecular motor; uses the energy of ATP hydrolysis to move actin filaments or to move vesicles or other cargo on fixed actin filaments; has magnesium-ATPase activity and binds actin. Myosin classes are distinguished based on sequence features of the motor, or head, domain, but also have distinct tail regions that are believed to bind specific cargoes.
Identifier: GO:0016459
Parent terms: is a protein-containing complex; part of actin cytoskeleton
Child terms with annotated genes: myosin II complex (3); unconventional myosin complex (2)
